Organism: Sus scrofa
Source: Gene Ontology annotations
Aspect: biological process
Evidence codes: IBA biological aspect of ancestor; IEA electronic annotation

Genes annotated directly (2):
- CASTOR1 (cytosolic arginine sensor for mTORC1 subunit 1): involved in, IBA; IEA
- CASTOR2 (cytosolic arginine sensor for mTORC1 subunit 2): involved in, IBA; IEA

GO term: cellular response to L-arginine
Any process that results in a change in state or activity of a cell (in terms of movement, secretion, enzyme production, gene expression, etc.) as a result of a L-arginine stimulus.
Identifier: GO:1903577
Parent terms: is a cellular response to amino acid stimulus; is a cellular response to nitrogen compound; is a cellular response to oxygen-containing compound; is a response to L-arginine
